Set: 12414654-Table1
Species: Homo sapiens
Database: Harmonizome dataset GeneSigDB Published Gene Signatures
Study: PMID:12414654
Link: http://genesigdb.org/genesigdb/signaturedetail.jsp?signatureId=12414654-Table1
Set type: PubMedID
Association: gene-PubMedID associations by PubMedID of publication reporting gene signature
Measurement: association by data aggregation

Genes (11):
- ADCY3 (adenylate cyclase 3)
- CCNA2 (cyclin A2)
- CHEK1 (checkpoint kinase 1)
- H4C15 (H4 clustered histone 15)
- NAB2 (NGFI-A binding protein 2)
- PLK1 (polo like kinase 1)
- PPP1R7 (protein phosphatase 1 regulatory subunit 7)
- TUBA1A (tubulin alpha 1a)
- UBE2C (ubiquitin conjugating enzyme E2 C)
- UNG (uracil DNA glycosylase)
- UTRN (utrophin)
